GO term: separase-securin complex
Species: Sus scrofa
Database: Gene Ontology annotations
Description: A protein complex that includes separase (a protease which cleaves cohesin as part of chromosome separation) and securin, a protease inhibitor. Chromosome separation is inhibited until securin is degraded by the Anaphase Promoting Complex (APC).
Identifier: GO:1990520
Synonyms: Cut1-2 complex
Parent terms: is a endopeptidase complex
Aspect: cellular component
Evidence codes: IEA electronic annotation

Genes annotated directly (1):
- ESPL1 (extra spindle pole bodies like 1, separase): part of, IEA
